Organism: Macaca mulatta
Source: Gene Ontology annotations
Aspect: biological process
Evidence codes: IEA electronic annotation

Genes annotated directly (3):
- NCKAP1L (NCK associated protein 1 like): involved in, IEA
- DLG5 (discs large MAGUK scaffold protein 5): involved in, IEA
- ATN1 (atrophin 1): involved in, IEA

Further genes annotated to more specific terms (3):
- NHERF1 (NHERF family PDZ scaffold protein 1)
- CRB2
- WDR1 (WD repeat domain 1)

GO term: maintenance of cell polarity
The maintenance of established anisotropic intracellular organization or cell growth patterns.
Identifier: GO:0030011
Parent terms: is a establishment or maintenance of cell polarity
Child terms with annotated genes: maintenance of apical/basal cell polarity (3)
